Compound: PD230517
Species: Homo sapiens
Database: Probes & Drugs

Targets (6):
- RAB9A (RAB9A, member RAS oncogene family): biochemical pActivity 5.45
- TGR: biochemical pActivity 4.3
- POLB (DNA polymerase beta): biochemical pActivity 4.85
- GAA (alpha glucosidase): biochemical pActivity 4.55
- NPC1 (NPC intracellular cholesterol transporter 1): biochemical pActivity 5.4
- RAD52 (RAD52 DNA repair protein): biochemical pActivity 5.49
